PMC6977700-aging-12-102667-s004..xlsx-Stage4-The Identified 749 Dysregulated LmiRM-CTs In Stage 4 Of MI 6 Months After MI Using Our Method MITF
Homo sapiens, Enrichr library Rummagene transcription factors

Study: PMC6977700
Set type: gene sets mined from supplementary tables of open-access papers
Resource: https://rummagene.com/

Genes (438):
NFYA, ALDH5A1, HAT1, MMS22L, UBE2Q2, SH3GL1, PGM3, HNRNPA3, ERGIC2, SET, HMGB1, FOXRED2, STRN, DAG1, MBNL1, KLC2, TOPORS, PDCD4, SERINC1, CSNK1A1, PRORP, IFNAR1, WDR12, ALDH3B1, STK40,
RPL9, ZBTB7A, DICER1, TMEM184B, STX7, ZNF354B, TMEM165, TSC2, EIF4G2, MAT2A, ITPR2, CDV3, HIC2, GALNT1, CCNG1, MKNK2, KRABD5, MYO1F, SYVN1, BCL9L, PSME3, RNF44, IPO8, STAU1, HNRNPDL,
NAA15, TAF9, UBN2, MIDEAS, GATAD2B, TCOF1, BNIP2, ARPP19, NOL6, HGH1, MAVS, DEGS1, POLL, ARID1A, MED29, CRTC2, ZNF3, GTF3C2, IRF2BP2, FICD, ADAM15, LRRC40, UBA1, USP37, HOOK3,
PIGS, PRPS1, RPL30, COL3A1, ANP32E, ACAP2, ACTL6A, IQSEC1, SYF2, TRAPPC14, LARP1, ELF4, ZBED3, TAOK2, AMD1, DHX9, SUMO1, AGO2, DNTTIP2, TET3, CCDC77, MAT2B, PRIM2, FCSK, BRD4,
MT-CO1, ZC3H3, SP2, KDM6B, CARD10, IRAK1, NDUFS2, ZNF726, TSPYL1, PPP1R12C, PPP1CC, OSCAR, MED12, R3HDM4, COMMD3-BMI1, TBC1D15, AMMECR1L, SLC25A44, ATG5, CASP2, EDC4, APOBEC3B, DPM2, LSM6, TPP1,
TESK1, MIB1, HLX, TAPBP, OXR1, DHTKD1, RBBP7, RFX1, EIF4EBP2, TNPO1, TRIM41, HNRNPA1, CEP135, HNRNPA1L2, SHOC2, USP47, ZNF236, PRRC2A, TMEM161A, SPOPL, HEXIM1, PLEKHO2, MTAP, WDR33, HNRNPUL1,
BTLA, RBM39, AGO1, MAP3K14, RBBP6, MAP3K2, ZC3H11B, KPNA1, ECHDC1, ORC4, CLCC1, ZBTB7B, E4F1, PBX2, RAN, CLPTM1, MTOR, NFIC, NIPBL, SH3GLB1, AKAP17A, PIP5K1C, PTP4A1, MAPK8, NKIRAS2,
TNF, SLC38A7, USO1, CYLD, ASCC1, VPS35, SGTB, PSMA3, YTHDC1, ZNF595, ISY1, RAVER1, KMT2D, RLIM, RHOC, UQCRB, RPS3, TNFSF12, FHIP2B, KLF2, IREB2, TNKS2, NAA20, HCFC1, RNF187,
SETSIP, RIF1, ZDHHC24, ARL8B, HNRNPA1L3, ZNF703, MIMS1, GABPB1, IPO9, REXO1, ZCCHC8, FITM2, MLF2, PEDS1, ZC3H11A, FOXJ2, PPIL4, DDX6, MATCAP1, TNFSF12-TNFSF13, SGMS1, RNF123, PAK4, PLXND1, AKAP17BP,
BMI1, UNK, LRRC58, MON1B, SFT2D3, KDM1A, GOLGA4, DHX33, VAT1, CBX3, MRPS25, GOLT1B, PPP2R1A, DENND4B, ZNF609, ZNF770, ATL2, LRRC41, ALMS1, DNAJB9, TMEM127, APOBEC3G, FBRS, WDR82, ISY1-RAB43,
PSMA2, TOR1AIP2, VPS41, CEP20, ZNF716, LSAMP, SH2B3, SRRM2, CREM, MIDN, HNRNPK, BZW1, PFN1, BRWD1, CAPN15, TUBB, CAMTA2, YIPF4, MARK2, MTDH, GANAB, PDE12, HBP1, ZNF728, ZNF267,
ZNF708, PSMD7, KDELR1, SLC4A2, CDKN1B, RNMT, RPAP1, CFL1, LAPTM4A, WDR77, FASN, RTCA, NAP1L1, TBL1XR1, AHCTF1, ZNF718, MLLT1, DDX18, TMCC1, AK2, ORAI2, CYCS, APOBEC3D, ZNF117, USP35,
ZNF446, NAA35, CPTP, ATG4C, CORO7, TSPYL6, NUFIP2, TP53, SESN2, MAST3, APOBEC3H, CNEP1R1, SEPTIN7, RBM34, DPP9, USP16, CEP72, CSDE1, NUP210, SETD5, NOLC1, APPL1, KPNA6, PELP1, PAXBP1,
ZBTB20, CCNT2, TNRC18, POLE, SRSF7, ICA1L, TMED5, BAG6, AKT3, PAIP1, ABR, PYROXD1, HSPA1B, RO60, ZNF629, RIOK2, CNBP, DEDD2, TBC1D1, USP3, ISG20L2, TNRC6B, NCOR2, RPS8, TRAPPC1,
PNRC2, LIMK1, CAPZB, KMT2B, CDK12, PTGES3, KIAA1143, IPPK, COPS2, PPP1CA, HNRNPU, CD2BP2, ATXN2L, FAM3A, GTPBP2, CS, RPL7A, TBPL1, SRCAP, RPS15A, G2E3, TCEANC2, ATP13A1, SLC29A1, DSTYK,
RRP15, ZNF732, RPS3A, PSMA6, KLHL15, IGF1R, ZNF644, POLR3A, HDAC10, NFATC2IP, TRIOBP, PDHB, SRF, ZNF90, PPIL3, GRAMD1A, PARP1, DVL3, NUCLEOLIN, AXIN1, AZIN1, ROCK2, TWF1, SCAMP2, LSM14A,
UBAP2L, TRAF7, SKI, ZNF426, PLEKHA3, ASCC3, LDHB, TRIM37, TRIM23, RBM41, DNM1L, VPS26A, ZBTB4, PEDS1-UBE2V1, MT-CO2, TMEM242, PHC3, APOBEC3F, ZNF490, CIC, ATM, PLAGL2, SARS2, UBXN4, NACC1,
XPO1, CRY2, TOR2A, HIF1A, ACBD5, TMUB1, SUGT1, CHD1, SLC25A36, CNOT2, SF3A1, IL6R, CDK8
